GO term: FAR/SIP/STRIPAK complex
Species: Macaca mulatta
Database: Gene Ontology annotations
Description: A conserved protein phosphatase type 2A complex which contains a protein phosphatase type 2A, a protein phosphatase regulatory subunit, a striatin, an FHA domain protein and other subunits (at least six proteins). In fission yeast this complex negatively regulate the septation initiation network at the spindle pole body.
Identifier: GO:0090443
Synonyms: SIN inhibitory phosphatase (SIP) complex; SIN inhibitory phosphatase complex; SIP complex; striatin interacting phosphatase and kinase complex
Parent terms: is a protein-containing complex
Aspect: cellular component
Evidence codes: IBA biological aspect of ancestor; IEA electronic annotation

Genes annotated directly (7):
- STRIP1 (striatin interacting protein 1): part of, IBA; IEA
- PDCD10 (programmed cell death 10): part of, IEA; IBA
- SLMAP (sarcolemma associated protein): part of, IBA
- STRN3 (striatin 3): part of, IEA; IBA
- STRN4 (striatin 4): part of, IEA; IBA
- STRIP2 (striatin interacting protein 2): part of, IBA; IEA
- STRN (striatin): part of, IBA; IEA

Genes annotated directly: part of, IEA (9):
CTTNBP2NL CTTNBP2 SIKE1 MOB4 PPP2CB STK25 STK24 STK26 PPP2R1A
